Disease: otopalatodigital syndrome type 1
Species: Homo sapiens
Database: Rat Genome Database disease ontology annotations
Description: An otopalatodigital syndrome spectrum disorder characterized by cleft palate, mild skeletal anomalies including digital anomalies, and conductive deafness caused by ossicular anomalies that has material basis in heterozygous or hemizygous mutation in exon 3, 4, or 5 of the FLNA gene on chromosome Xq28.
Identifier: DOID:0111783
Synonyms: OPD1; OPD I SYNDROME; OPD syndrome 1; Opd Syndrome, Type 1; oto-palato-digital syndrome, type 1; oto-palato-digital syndrome, type I
Parent terms: is a X-linked dominant disease; is a otopalatodigital syndrome spectrum disorder
Evidence codes: EXP inferred from experiment; IAGP association of genotype and phenotype

Genes annotated directly (2):
- OFD1 (OFD1 centriole and centriolar satellite protein): EXP from CTD PMID:16783569
- FLNA (filamin A): EXP from CTD PMID:12612583; IAGP from ClinVar; IAGP from OMIM; 6 more
